GO term: positive regulation of cytoplasmic translational initiation
Species: Homo sapiens
Database: Gene Ontology annotations
Description: Any process that activates or increases the frequency, rate or extent of cytoplasmic translational initiation.
Identifier: GO:1904690
Synonyms: up regulation of cytoplasmic translational initiation; up-regulation of cytoplasmic translational initiation; upregulation of cytoplasmic translational initiation
Parent terms: is a positive regulation of translational initiation; is a regulation of cytoplasmic translational initiation
Regulates: positively regulates cytoplasmic translational initiation
Child terms with annotated genes: positive regulation of cap-dependent translational initiation (3); positive regulation of cap-independent translational initiation (3)
Aspect: biological process
Evidence codes: IBA biological aspect of ancestor; IMP mutant phenotype; TAS traceable author statement

Genes annotated directly (2):
- SH3BGRL (SH3 domain binding glutamate rich protein like): involved in, IMP PMID:34331014; IBA
- MTOR (mechanistic target of rapamycin kinase): involved in, TAS (occurs in neuron; occurs in axon; has input MAPT) PMID:28386764

Further genes annotated to more specific terms (5):
- AKT2 (AKT serine/threonine kinase 2)
- METTL3 (methyltransferase 3, N6-adenosine-methyltransferase complex catalytic subunit)
- NCK1 (NCK adaptor protein 1)
- PKP1 (plakophilin 1)
- YTHDF2 (YTH N6-methyladenosine RNA binding protein F2)
